# lig1

Organism: Homo sapiens
Source: Harmonizome dataset GeneRIF Biological Term Annotations
Set type: biological term
Association: gene-biological term associations from literature-supported statements describing functions of genes
Measurement: association by literature curation

ligase I, DNA, ATP-dependent. This gene encodes a member of the ATP-dependent DNA ligase protein family. The encoded protein functions in DNA replication, recombination, and the base excision repair process. Mutations in this gene that lead to DNA ligase I deficiency result in immunodeficiency and increased sensitivity to DNA-damaging agents. Disruption of this gene may also be associated with a variety of cancers. Alternative splicing results in multiple transcript variants. [provided by RefSeq, Jan 2014] (NCBI Entrez Gene Database, 3978)

Genes (4):
- BIK (BCL2 interacting killer)
- LIG1 (DNA ligase 1)
- LRIG1 (leucine rich repeats and immunoglobulin like domains 1)
- TP53 (tumor protein p53)
